# amyotrophic lateral sclerosis type 6

Organism: Mus musculus
Source: Rat Genome Database disease ontology annotations
Evidence codes: IAGP association of genotype and phenotype; ISO sequence orthology

An amyotrophic lateral sclerosis that has material basis in mutation in the FUS gene on chromosome 16.

Genes annotated directly (1):
- Fus (fused in sarcoma): IAGP from MouseDO; ISO from CTD; ISO from OMIM; 2 more

Identifier: DOID:0060198
Synonyms: ALS6; amyotrophic lateral sclerosis 6; amyotrophic lateral sclerosis 6, with or without frontotemporal dementia; autosomal recessive amyotrophic lateral sclerosis 6
Parent terms: is a amyotrophic lateral sclerosis; is a frontotemporal dementia
